GO term: fatty acid 2-hydroxylase activity
Species: Aspergillus nidulans FGSC A4
Database: Gene Ontology annotations
Description: Catalysis of the hydroxylation of the C-2 position in a fatty acid. The 2-hydroxylation may occur on free fatty acids or within the fatty acyl chain of a sphingolipid.
Identifier: GO:0080132
Synonyms: fatty acid alpha-hydroxylase activity
Parent terms: is a oxidoreductase activity, acting on paired donors, with incorporation or reduction of molecular oxygen, another compound as one donor, and incorporation of one atom of oxygen
Aspect: molecular function
Evidence codes: IBA biological aspect of ancestor; IEA electronic annotation

Genes annotated directly (1):
- ANIA_00918 (fatty acid alpha-hydroxylase): enables, IBA; IEA
